Mental Recall
Homo sapiens, Harmonizome dataset HuGE Navigator Gene-Phenotype Associations

Set type: phenotype
Association: gene-phenotype associations by automated GWAS curation
Measurement: genetic association by text-mining

Genes (29):
- APOE (apolipoprotein E)
- SNCA (synuclein alpha)
- DTNBP1 (dystrobrevin binding protein 1)
- NR3C1 (nuclear receptor subfamily 3 group C member 1)
- CACNA1C (calcium voltage-gated channel subunit alpha1 C)
- BCO1 (beta-carotene oxygenase 1)
- CAMTA1 (calmodulin binding transcription activator 1)
- WWC1 (WW and C2 domain containing 1)
- PER3 (period circadian regulator 3)
- PRKN (parkin RBR E3 ubiquitin protein ligase)
- NQO2 (N-ribosyldihydronicotinamide:quinone dehydrogenase 2)
- HFE (homeostatic iron regulator)
- ALAD (aminolevulinate dehydratase)
- GC (GC vitamin D binding protein)
- TOMM40 (translocase of outer mitochondrial membrane 40)
- VDR (vitamin D receptor)
- PSEN1 (presenilin 1)
- SLC6A4 (solute carrier family 6 member 4)
- COMT (catechol-O-methyltransferase)
- TNF (tumor necrosis factor)
- MTHFR (methylenetetrahydrofolate reductase)
- ADRA2B (adrenoceptor alpha 2B)
- RGS4 (regulator of G protein signaling 4)
- NRG1 (neuregulin 1)
- FUT2 (fucosyltransferase 2 (H blood group))
- BDNF (brain derived neurotrophic factor)
- FAAH (fatty acid amide hydrolase)
- LRP2 (LDL receptor related protein 2)
- TMPRSS6 (transmembrane serine protease 6)
